Disease: encephalitozoonosis
Species: Mus musculus
Database: Rat Genome Database disease ontology annotations
Description: A microsporidiosis that is a zoonotic infectious disease results in disseminated fungal infection in dogs, cats, hamsters, guinea pigs, rats, mice and humans, has material basis in Encephalitozoon cuniculi, has material basis in Encephalitozoon intestinalis or has material basis in Encephalitozoon hellem.
Identifier: DOID:4270
Synonyms: Encephalitozoonoses; infection by Encephalitozoon
Parent terms: is a microsporidiosis
Evidence codes: IEP expression pattern

Genes annotated directly (1):
- Il21 (interleukin 21): IEP PMID:26597007
